Organism: Homo sapiens
Source: Gene Ontology annotations
Aspect: biological process
Evidence codes: IBA biological aspect of ancestor

Genes annotated directly (1):
- GINS1 (GINS complex subunit 1): involved in, IBA

GO term: DNA strand elongation involved in mitotic DNA replication
Any DNA strand elongation involved in mitotic cell cycle DNA replication.
Identifier: GO:1902983
Synonyms: DNA strand elongation involved in mitotic cell cycle DNA replication
Parent terms: is a DNA strand elongation involved in nuclear cell cycle DNA replication; is a mitotic cell cycle process; part of mitotic DNA replication
